Disease: Alport syndrome 2
Species: Caenorhabditis elegans
Database: Alliance of Genome Resources disease annotations
Description: An Alport syndrome that has material basis in homozygous or compound heterozygous mutation in the COL4A3 or the COL4A4 gene, both of which map to chromosome 2q.
Identifier: DOID:0110033
Synonyms: Alport syndrome 2, autosomal recessive; Alport syndrome type 2; ATS2; autosomal recessive Alport syndrome
Parent terms: is a autosomal recessive disease; is a Alport syndrome
Evidence codes: IEA electronic annotation

Associated genes (2):
- let-2 (Collagen alpha-2(IV) chain): implicated via orthology, IEA based on COL4A4 (Hsa)
- T18D3.9 (Mitochondrial inner membrane protein Mpv17): implicated via orthology, IEA based on Mpv17 (Mmu)
